Gene list: PMC3571437-gmb-35-939-s002.xlsx-Sheet1-Table S2 Eighteen Genes Which Influence The TP53 Fertility Network With The High Confidence Score 70 TP53
Species: Homo sapiens
Database: Enrichr library Rummagene transcription factors
Study: PMC3571437
Set type: gene sets mined from supplementary tables of open-access papers
Resource: https://rummagene.com/

Genes (17):
PLA2G4A, PPARD, CALCA, MEN1, LIF, UBE2A, IL1B, ESR1, TP53, PLAU, VDR, PTGS2, SPP1, AKAP5, SOD1, CYP27B1, MDM2
